# GO0016578 histone deubiquitination

Organism: Mus musculus
Source: miEAA, miRWalk GO mature

microRNAs (9):
mmu-let-7b-5p mmu-miR-124-3p mmu-miR-15a-5p mmu-miR-17-5p mmu-miR-26a-5p mmu-miR-301b-3p mmu-miR-340-5p mmu-miR-425-5p mmu-miR-7b-5p
